NONHSAG014781
Homo sapiens, miEAA, NPInter mature

microRNAs (3):
hsa-miR-218-1-3p, hsa-miR-500b-5p, hsa-miR-362-5p
